Organism: Homo sapiens
Source: Gene Ontology annotations
Aspect: molecular function
Evidence codes: IDA direct assay; IPI physical interaction

Genes annotated directly (1):
- CALCR: enables, IPI with UniProtKB:P01263 PMID:15563840; IPI with UniProtKB:Q91157 PMID:7588285; IDA PMID:7769107; IDA PMID:8078488; 1 more

Shown not to apply (1):
- CALCR : enables, IDA PMID:15563840

GO term: calcitonin binding
Binding to calcitonin, a peptide hormone responsible for reducing serum calcium levels by inhibiting osteoclastic bone reabsorption and promoting renal calcium excretion. It is synthesized and released by the C cells of the thyroid.
Identifier: GO:0032841
Parent terms: is a calcitonin family binding
